Potato leafroll virus: curated Gene Ontology annotations
Source: UniProt-GOA
Evidence codes: ISS sequence or structural similarity

host cell Golgi apparatus (cellular component, GO:0044177)
- ORF4 (Movement protein P17): located in, ISS

host cell mitochondrial outer membrane (cellular component, GO:0044193)
- ORF4: located in, ISS
